# GadWX

Organism: Escherichia coli K-12
Source: iModulonDB, PRECISE 278
Method: independent component analysis of RNA-seq profiles; genes with weights of opposite sign move in opposite directions

Genes (8):
- gadX (DNA-binding transcriptional dual regulator GadX): weight +0.297
- slp (starvation lipoprotein): weight +0.203
- mdtE (multidrug efflux pump membrane fusion protein MdtE): weight +0.199
- dctR (putative DNA-binding transcriptional regulator DctR): weight +0.186
- mdtF (multidrug efflux pump RND permease MdtF): weight +0.185
- glsA (glutaminase 1): weight +0.181
- gadW (DNA-binding transcriptional dual regulator GadW): weight +0.169
- ybaT (putative transporter YbaT): weight +0.162

Regulator: GadX and GadW
Function: Acid stress response
Category: Stress Response
